KLF16 (KLF transcription factor 16) (part 1 of 2)
Homo sapiens, UniBind robust binding sites

Method: ChIP-seq peaks with a well-placed motif match, within 1000 bases of a transcription start site; from most of the collection's experiments

Genes with a site, most supported first (5263):
LINC01409, ENSG00000291215, FAM41C, ENSG00000272438, ISG15, HES4, ENSG00000217801, AL645608.8, ATAD3B, ATAD3A, SLC35E2B, ENSG00000290854, GNB1, FAAP20, TTC34, AL365330.1, LRRC47, C1orf174, LINC01134, KCNAB2, NPHP4, RNF207, ENSG00000226944, ICMT, ICMT-DT,
ACOT7, AL031848.2, MIR4252, PLEKHG5, NOL9, TAS1R1, PHF13, RNU1-8P, SLC45A1, ENO1, ENO1-AS1, MIR34AHG, LNCTAM34A, SLC25A33, UBE4B, KIF1B, CENPS, CENPS-CORT, AL139424.1, DISP3, FBXO6, MAD2L2, DRAXIN, AGTRAP, CLCN6,
MTHFR, RNU5E-4P, RPL23AP89, TNFRSF8, VPS13D, AC254633.1, TMEM51, TMEM51-AS1, FHAD1, CELA2A, DNAJC16, TMEM82, ENSG00000224321, SPEN, SPEN-AS1, RNU1-1, AL137802.2, LINC03126, RNU1-5P, RCC2-AS1, SLC66A1, AKR7A2, CAPZB, PINK1, MIR6084,
NBPF3, RAP1GAP, ZBTB40, C1QC, MIR4253, KDM1A, TEX46, ID3, ELOA-AS1, PITHD1, GALE, H3P1, PNRC2, GRHL3, ENSG00000232298, CLIC4, RSRP1, AL031432.3, RHCE, STMN1, MIR3917, PDIK1L, ZNF593, C1orf232, SH3BGRL3,
HMGN2, ENSG00000289452, ARID1A, AL512408.1, ENSG00000290006, PIGV, TENT5B, SLC9A1, TMEM222, MAP3K6, AHDC1, FAM76A, AL020997.5, RCC1, SNHG12, TAF12, AL360012.1, RNU11, YTHDF2, ENSG00000289291, Y_RNA, EPB41, TMEM200B, SRSF4, PTPRU,
RN7SL371P, HCRTR1, SPOCD1, PTP4A2, LOC128031832, TMEM39B, AL445248.1, KPNA6, MARCKSL1, AL109945.1, SYNC, AC114489.1, FNDC5, HPCA, TMEM35B, ENSG00000284773, CLSPN, AGO1, AGO3, ADPRS, COL8A2, THRAP3, STK40, LSM10, AL596257.1,
MIR6732, MEAF6, AIRIM, MTF1, ENSG00000230955, SF3A3, LINC01343, AL354702.2, RRAGC, RRAGC-DT, AKIRIN1, PABPC4, LOC130932201, LINC02811, MYCL, AC119677.1, FOXJ3, ERMAP, ATP6V0CP4, SLC2A1, SLC2A1-DT, C1orf210, CDC20, CDC20-DT, ELOVL1,
ENSG00000288772, ARTN, IPO13, ENSG00000288573, SLC6A9, LOC107984948, RNU5F-1, PLK3, UROD, LINC01144, AKR1A1, NASP, ENSG00000289407, MAST2, NSUN4, ENSG00000291138, LINC00853, ENSG00000225506, ENSG00000290081, CMPK1, FOXD2, RPL21P25, CDKN2C, FAF1, ENSG00000290102,
ZYG11A, CPT2, ENSG00000230138, OMA1, AL035411.3, LOC101926907, ENSG00000290013, NFIA, USP1, ATG4C, LINC00466, MIR6068, ALG6, DNAJC6, ENSG00000290094, SGIP1, MIER1, ENSG00000238139, PTGER3, ENSG00000235079, ZRANB2, ZRANB2-DT, CRYZ, TYW3, ZZZ3,
ENSG00000233008, SAMD13, SPATA1, GNG5, ENSG00000289881, SSX2IP, SYDE2, C1orf52, CLCA1, SH3GLB1, CLCA4-AS1, LOC105378831, ENSG00000267561, LINC01140, KYAT3, RBMXL1, LRRC8D, ENSG00000272931, RN7SKP272, ZNF326, ENSG00000228175, CDC7, TGFBR3, H3P3, TMED5,
CCDC18, DR1, ENSG00000223745, FNBP1L, BCAR3, AL049796.1, GCLM, SLC44A3-AS1, ALG14, TLCD4, RWDD3, RWDD3-DT, S1PR1, EEIG2, AL356488.2, SCARNA2, CFAP276, CELSR2, GSTM4, AL160006.1, RBM15, RBM15-AS1, LAMTOR5, LAMTOR5-AS1, CHI3L2,
MOV10, RHOC, TAFA3, DCLRE1B, AP4B1, OLFML3, NRAS, ATP1A1, ATP1A1-AS1, AL390066.1, TRIM45, MAN1A2, TENT5C, TENT5C-DT, REG4, ENSG00000215864, ENSG00000223804, ENSG00000290569, RNVU1-19, AC253572.2, RNVU1-4, AC244453.2, RNVU1-15, RNVU1-26, RNVU1-2A,
RNVU1-28, RNVU1-14, AC245014.3, RNVU1-31, GPHRA, NBPF25P, NUDT17, ENSG00000244619, ITGA10, RNVU1-6, ENSG00000233396, AC239799.2, LOC124904613, LOC124904634, NBPF12, RNVU1-8, CHD1L, NBPF11, RNU1-155P, RNVU1-2, MIR6077, RNVU1-3, RNVU1-27, ENSG00000206828, LINC00869,
LOC124904411, BOLA1, H2AC21, OTUD7B, VPS45, ENSG00000285184, APH1A, C1orf54, TARS2, ENSG00000203804, ENSG00000289457, ARNT, SETDB1, CDC42SE1, MLLT11, GABPB2, LYSMD1, ENSG00000163156, VPS72, ZNF687, ZNF687-AS1, RN7SL444P, PSMB4, POGZ, CELF3,
THEM4, ENSG00000240667, FLG-AS1, ENSG00000238279, S100A2, S100A1, S100A13, DENND4B, ENSG00000289935, TPM3, UBAP2L, LTAP1, HAX1, ATP8B2, UBE2Q1, ADAR, SHC1, CKS1B, FLAD1, ENSG00000289103, EFNA4, EFNA4-EFNA3, EFNA3, SLC50A1, THBS3,
MTX1, ENTREP3, RUSC1, RUSC1-AS1, ASH1L, MSTO1, ARHGEF2, ARHGEF2-AS2, LAMTOR2, UBQLN4, LMNA, MEX3A, MIR9-1HG, MEF2D, ENSG00000289593, AL590666.4, AL590666.3, CRABP2, NTRK1, LRRC71, ETV3, LINC02772, ENSG00000286073, AL138899.1, AIM2,
DUSP23, IGSF9, LINC01133, DCAF8, DCAF8-DT, PEX19, ENSG00000274562, ITLN2, F11R, PPOX, ENSG00000290115, AL592295.4, AL592295.5, COMMD6P1, AL831711.1, FCRLB, ATF6, ATF6-DT, NUF2, RGS5, LOC127814295, MGST3, FAM78B, POGK, ENSG00000227907,
CD247, AL359962.3, VAMP4, PIGC, PRDX6-AS1, PRDX6, ZBTB37, GAS5, RABGAP1L, RABGAP1L-DT, KIAA0040, CRYZL2P, ENSG00000229407, QSOX1, IER5, ENSG00000289589, LINC01732, AL355482.1, ENSG00000228918, GLUL, DHX9, ENSG00000287808, ENSG00000285847, ENSG00000286378, NIBAN1,
RO60, UCHL5, CDC73, NEK7, LOC124904478, DDX59, DDX59-AS1, TMEM9, AC103925.1, ENSG00000286600, IPO9, IPO9-AS1, ELF3, ENSG00000234678, LGR6, ENSG00000228288, AC098934.4, KLHL12, TMEM183A, LINC01353, ENSG00000288925, BTG2, SNRPE, PPP1R15B, ENSG00000288934,
RNA5SP75, TMCC2, NUCKS1, SLC41A1, ENSG00000286619, RASSF5, EIF2D, IL20, CD55, ENSG00000203709, HSD11B1, RNU5A-8P, KCNH1, ENSG00000234233, RCOR3, DTL, INTS7, PPP2R5A, LINC02608, ATF3, BATF3, NSL1, TATDN3, FLVCR1, FLVCR1-DT,
KCTD3, TLR5, LOC124904522, DEGS1, LOC101927143, DNAH14, LBR, TMEM63A, SDE2, ENSG00000289341, H3-3A, ENSG00000272562, PARP1, ENSG00000223282, STUM, LOC124904530, CTSBP1, CDC42BPA, ENSG00000237193, GUK1, GJC2, IBA57-DT, OBSCN-AS1, LOC101927401, ABCB10,
GALNT2, COA6, COA6-AS1, LNCATV, RPL23AP23, B3GALNT2, LYST, ENSG00000229291, LGALS8, LGALS8-AS1, HEATR1, ZBTB18, ENSG00000289055, DESI2, DRC8, ENSG00000272195, ENSG00000235021, ZNF496, GCSAML, TRIM58, ENSG00000226191, ENSG00000289367, SH3BP5L, MIR3124, PGBD2,
TUBB8, GTPBP4, AL359878.1, KLF6, ENSG00000288755, LINC00705, MANCR, GDI2, AL596094.1, FBH1, ANKRD16, IL15RA, RBM17, LOC105376387, SFMBT2, TAF3, GATA3-AS1, PROSER2-AS1, ENSG00000289920, UPF2, DHTKD1, OPTN, CCDC3, ENSG00000289266, PHYH,
AL355870.1, PRPF18, MIR1265, DCLRE1C, MEIG1, VIM, MIR1915, MLLT10, DNAJC1, BMI1, ENKUR, THNSL1, ABI1, ACBD5, AL160291.1, BAMBI, ENSG00000232624, SVIL, MTPAP, ZNF438, AL359546.1, ARHGAP12, EPC1, ENSG00000233825, CCDC7,
ENSG00000286409, RPL7AP53, CREM, AL392046.1, ZNF25, ZNF25-DT, ZNF33A, ZNF33B, LOC105378268, ENSG00000259869, HNRNPF, ALOX5, MARCHF8, WASHC2C, ENSG00000290460, NCOA4, ARHGAP22, ENSG00000226200, TFAM, SLC16A9, CCDC6, CDK1, RHOBTB1, LOC107984236, JMJD1C,
AC022387.2, SIRT1, AL359844.1, VPS26A, TACR2, FAM241B, UNC5B, SLC29A3, VSIR, DDIT4-AS1, MICU1, DNAJC9, DNAJC9-AS1, PPP3CB, PPP3CB-AS1, DUSP13B, SAMD8, COMTD1, POLR3A, ZMIZ1-AS1, TMEM254, ENSG00000230091, AL844892.2, GLUD1, AL157893.2,
MINPP1, MIR4678, ENSG00000286445, IDE, KIF11, HHEX, AL358613.2, FRA10AC1, PAWRP1, TCTN3, ZNF518A, AC021037.1, LCOR, LOC112268065, RRP12, PGAM1, AVPI1, ZFYVE27, SFRP5, R3HCC1L, GOT1, GOT1-DT, SLC25A28, ENSG00000260475, CWF19L1,
OLMALINC, ENSG00000289301, SEC31B, SLF2, AL138762.1, KAZALD1, KAZALD1-DT, ENSG00000288844, FGF8, OGA, KCNIP2-AS1, KCNIP2, HPS6, NFKB2, CUEDC2, MIR146B, SUFU, TRIM8, ARL3, SFXN2, CNNM2, LOC107984265, TAF5, MIR1307, PDCD11,
ATP5MK, SFR1, GSTO1, GSTO2, CFAP58, CFAP58-DT, ADD3, ADD3-AS1, SHOC2, BBIP1, ZDHHC6, VTI1A, FHIP2A, MIR3663HG, MIR3663, SLC18A2, SLC18A2-AS1, PDZD8, CACUL1, RGS10, BAG3, INPP5F, IKZF5, ACADSB, HMX3,
FANK1, FP565171.1, LRRC27, STK32C, ENSG00000226900, CYP2E1, SIRT3, PSMD13, ENSG00000289568, RNH1, LOC124906938, RASSF7, LMNTD2, SLC25A22, PANO1, POLR2L, TSPAN4, AP2A2, KRTAP5-5, TSSC4, SLC67A1, SLC67A1-AS, MRGPRE, TSSC2, FAM86GP,
XNDC1CP, ART1, PGAP2, RHOG, STIM1, STIM1-AS1, AC090587.2, ENSG00000290651, TRIM5, LOC124902623, SMPD1, MRPL17, LMO1, DENND5A, IPO7, WEE1, ENSG00000289518, ENSG00000254554, AMPD3, RNF141, IRAG1-AS1, LOC124902629, ENSG00000289919, ENSG00000254680, LINC00958,
FAR1, ENSG00000254791, PSMA1, PDE3B, SAAL1, ENSG00000255254, SAA3P, ENSG00000256464, TSG101, ENSG00000289499, SPTY2D1, NAV2, ENSG00000270607, PRMT3, AC090707.2, SVIP, AC006299.1, PAX6, WT1-AS, WT1, ENSG00000273677, ENSG00000278822, QSER1, CSTF3, CSTF3-DT,
LMO2, CAPRIN1, LOC101929918, SLC1A2-AS1, API5, TTC17, AC087276.2, ENSG00000255267, AC116021.1, CREB3L1, MDK, ATG13, HARBI1, CKAP5, LRP4-AS1, ARFGAP2, MIR6745, DDB2, NR1H3, MADD-AS1, SPI1, MIR4487, FNBP4, CNOT12, YPEL4,
CLP1, SELENOH, ENSG00000254732, ZFP91, ENSG00000255073, AP002358.1, AP000640.1, MS4A4A, LRRC10B, MIR4488, DAGLA, FADS2, FADS1, RAB3IL1, FTH1, ENSG00000279491, ROM1, EML3, B3GAT3, GANAB, SNORA57, CSKMT, ENSG00000255432, C11orf98, UBXN1,
TMEM179B, AP001160.3, SLC3A2, CHRM1-AS1, LGALS12, PLAAT3, ATL3, RCOR2, MACROD1, STIP1, ENSG00000289486, FKBP2, LOC114841035, PPP1R14B, PPP1R14B-AS1, GPR137, CATSPERZ, MIR7155, RPS6KA4, LINC02724, ENSG00000289058, NRXN2, RASGRP2, MAP4K2, CDC42BPG,
EHD1, MIR194-2HG, ARL2, ARL2-SNX15, SNX15, TM7SF2, AP003068.1, ZNHIT2, AP003068.3, ENSG00000278952, CAPN1, CAPN1-AS1, CDC42EP2, LOC105369344, AP000944.1, SLC25A45, NEAT1, ENSG00000278050, ENSG00000278144, ENSG00000289883, MALAT1, LTBP3, EHBP1L1, ENSG00000289339, ENSG00000290026,
SIPA1, KAT5, AP5B1, MUS81, CFL1, FIBP, FOSL1, DRAP1, C11orf68, KLC2, LOC124902694, RIN1, SLC29A2, BRD9P1, AP001107.5, MRPL11, RBM4, RBM4B, RCE1, LRFN4, KDM2A, POLD4, RAD9A, PPP1CA, TMEM134,
GSTP1, ENSG00000231793, NUDT8, ALDH3B1, NDUFS8, GLTC1, C11orf24, LOC105369363, PPP6R3, ENSG00000255606, AP007216.1, PPFIA1, ENSG00000289074, AP003783.1, CLPB, ATG16L2, FCHSD2, P2RY6, ARHGEF17, RELT, UCP2, AP003717.4, C2CD3, PPME1, POLD3,
ENSG00000255136, AP001922.6, AP003031.1, THAP12, GVQW3, TSKU, TSKU-AS1, CAPN5, PAK1, AP003680.1, RSF1, AAMDC, INTS4, KCTD14, USP35, KCTD21, TMEM126A, CREBZF, PICALM, ENSG00000254699, CTSC, LOC101929174, VSTM5, PIWIL4, KDM4D,
MAML2, ARHGAP42, ARHGAP42-AS1, RPS6P17, BIRC2, ENSG00000288833, SLC35F2, RAB39A, NPAT, ATM, FDX1, SIK2, ALG9, CRYAB, DIXDC1, BCO2, LINC02762, ZW10, BUD13, BUD13-DT, APOA5, AP001267.4, TMEM25, TTC36-AS1, IFT46,
PHLDB1, ENSG00000255239, BCL9L, RN7SL688P, UPK2, SLC37A4, HYOU1, HMBS, H2AX, C2CD2L, CBL, LOC124900316, C1QTNF5, USP2-AS1, USP2, NECTIN1, ENSG00000254854, LOC107984399, POU2F3, ARHGEF12, GRIK4, HSPA8, AP000926.2, ZNF202, ENSG00000290080,
SPA17, SIAE, ESAM-AS1, EI24, CHEK1, ENSG00000288907, SNX19, ACAD8, THYN1, LOC102723544, RAD52, FBXL14, AC005342.2, CACNA2D4, FKBP4, ENSG00000256030, ITFG2-AS1, LOC124902860, AC005865.2, ENSG00000291189, TIGAR, FERRY3, RAD51AP1, DYRK4, ENSG00000272921,
AKAP3, NDUFA9, ENSG00000255639, TNFRSF1A, CHD4, ENSG00000285238, LPAR5, MLF2, PTMS, GNB3, MIR141, U47924.1, EMG1, PHB2, ENSG00000290146, LPCAT3, C1RL, C1RL-AS1, RPS20P28, FOXJ2, LINC02449, RIMKLB, ENSG00000214826, LOC374443, GABARAPL1,
KLRK1-AS1, LINC02366, ENSG00000255790, ETV6, CREBL2, CDKN1B, AC022276.1, AEBP2, PYROXD1, CMAS, ETNK1, ETNK1-DT, KRAS, FAM133GP, TM7SF3, AC009509.2, MRPS35, ENSG00000256377, PTHLH, CCDC91, AC022364.1, FAR2-AS1, CAPRIN2, LINC00941, AC010198.1,
ENSG00000291250, ENSG00000276058, RESF1, ENSG00000255760, ALG10, LINC02963, ALG10B, CPNE8, ENSG00000257718, KIF21A, GXYLT1, PRICKLE1, PLEKHA8P1, ANO6, ARID2, ENSG00000289229, SCAF11, ENSG00000289046, SLC38A2, SLC38A4-AS1, RAPGEF3, SLC48A1, TMEM106C, ENSG00000279840, ENSG00000279875,
ZNF641, AC090115.1, CACNB3, WNT1, AC011603.3, PRKAG1, ENSG00000258017, TUBA1C, ENSG00000258101, C1QL4, PRPF40B, FMNL3, TMBIM6, AQP6, SMARCD1, DIP2B, ATF1, SLC11A2, TFCP2, POU6F1, DAZAP2, SLC4A8, SLC4A8-AS1, ACVRL1, ACVR1B,
NR4A1, ENSG00000257830, KRT8, IGFBP6, CSAD, ZNF740, AAAS, PCBP2, ATP5MC2, CISTR, HOXC9, HOXC5, ENSG00000289854, ITGA5, GTSF1, NEUROD4, OR10AE3P, BLOC1S1, ENSG00000258311, CD63, CD63-AS1, PYM1, ERBB3, ZC3H10, AC034102.6,
SMARCC2, AC073896.4, NABP2, CS, PAN2, ENSG00000274823, SPRYD4, BAZ2A, HSD17B6, PRIM1, AC026120.3, INHBE, GLI1, LOC124902947, DDIT3, LOC128125814, MBD6, B4GALNT1, MARCHF9, TSFM, AC025165.5, AVIL, CTDSP2, PPM1H, SRGAP1,
RASSF3, RASSF3-AS1, TBC1D30, GNS, ENSG00000288591, LEMD3, LOC124902953, LINC02454, MDM2, ENSG00000257818, RAB3IP, RAB3IP-DT, TPH2, LINC02882, ENSG00000257364, PHLDA1, ENSG00000257839, ZDHHC17, PPP1R12A, PPP1R12A-AS1, METTL25, CCDC59, AC091214.1, ATP2B1, ATP2B1-AS1,
EEA1, NUDT4, ENSG00000257252, SOCS2, SOCS2-AS1, ENSG00000257360, TMCC3, NR2C1, LOC100287148, CDK17, CFAP54, TMPO, TMPO-AS1, APAF1, IKBIP, CHPT1, AC010205.1, GNPTAB, RNU7-94P, TCP11L2, ENSG00000257129, WSCD2, ENSG00000257221, CORO1C, SSH1,
ALKBH2, AC007637.1, KCTD10, UBE3B, MVK, MMAB, TCHP, ARPC3, VPS29, RAD9B, ENSG00000278993, VHRT, MIR6760, PHETA1, LINC02356, SH2B3, BRAP, ACAD10, ERP29, TMEM116, RPL6, RASAL1, ENSG00000257359, RBM19, LINC00173,
MAP1LC3B2, RNFT2, SUDS3, LOC124903031, PRKAB1, PRKAB1-AS1, RPLP0, PXN-AS1, PXN, RNU4-2, SIRT4, PLA2G1B, TRIAP1, GATC, DYNLL1, SRSF9, NRAV, COQ5, CABP1, CABP1-DT, P2RX4, MIR7107, TMEM120B, RHOF, PSMD9,
ENSG00000256950, AC069503.4, VPS33A, ENSG00000256861, CLIP1, RSRC2, KNTC1, DENR, HIP1R, OGFOD2, ABCB9, ENSG00000256028, CDK2AP1, SBNO1-AS1, DDX55, ATP6V0A2, LOC105370047, UBC, BRI3BP, ENSG00000256128, LINC02372, LOC105370061, AC117500.3, EP400, PXMP2,
POLE, ENSG00000256632, PGAM5, ANKLE2, ZNF140, ZNF268, ENSG00000238132, ZMYM5, AL355001.2, ZMYM2, MIPEPP3, LOC101928764, ENSG00000273628, MTMR6, USP12, ENSG00000230641, RASL11A, USPL1, HMGB1, ENSG00000237879, HSPH1, BRCA2, ZAR1L, RFC3, SPART-AS1,
SPART, WBP4, DGKH, DNAJC15, SMIM2-AS1, ENSG00000230731, RN7SKP4, ENSG00000277358, TPT1, ENSG00000170919, AL138963.4, LCP1, SUCLA2, NUDT15, MED4, RB1, RB1-DT, FNDC3A, AL161421.1, KPNA3, AL136301.1, SPRYD7, TRIM13, MIR3613, AL158195.1,
RNASEH2B, INTS6-AS1, DHRS12, ENSG00000231856, TMEM272, ENSG00000285444, ENSG00000279677, ATP7B, ALG11, VPS36, ENSG00000250299, ENSG00000273784, TDRD3, UCHL3, ENSG00000261553, ENSG00000223458, FBXL3, MYCBP2-AS1, OBI1, SPRY2, ENSG00000289878, ENSG00000289887, UBAC2, UBAC2-AS1, CFL1P8,
CLYBL, PCCA, ENSG00000274605, FGF14-IT1, FGF14-AS2, BIVM, BIVM-ERCC5, ERCC5, COL4A2-AS1, AL139384.2, F10-AS2, DCUN1D2, SLC9D1, UPF3A, AL355075.3, ENSG00000259060, ENSG00000259130, ZNF219, AL161668.1, CHD8, TOX4, RAB2B, TRAV6, TRAV13-1, TRAJ41,
ENSG00000259003, ENSG00000259054, LRP10, PRMT5-DT, HAUS4, MIR4707, CDH24, LOC105370705, SLC7A8, ENSG00000270433, BCL2L2, DHRS4, DHRS4-AS1, PCK2, NRL, DCAF11, EMC9, IRF9, IPO4, AL136295.17, TINF2, ENSG00000289979, RABGGTA, AL096870.6, AL096870.8,
CIDEB, LTB4R2, KHNYN, CBLN3, STXBP6, AP4S1, STRN3, QRSL1P3, MIPOL1, FOXA1, TRAPPC6B, MIA2, MIA2-AS1, RPS29, RN7SL1, DNAAF2, RN7SL2, AL627171.1, ENSG00000282885, ARF6, L2HGDH, DMAC2L, MAP4K5, ATL1, PSMC6,
CNIH1, GMFB, CGRRF1, GCH1, MAPK1IP1L, FBXO34, FBXO34-AS1, TMEM260, AP5M1, EXOC5, DAAM1, JKAMP, L3HYPDH, CCDC175, PCNX4, PCNX4-DT, PPM1A, TRMT5, SLC38A6, HIF1A, ENSG00000258777, ZBTB25, ZBTB1, SPTB, ENSG00000288779,
FNTB, MIR4706, LINC02324, AL355076.2, ARG2, ZFP36L1, ENSG00000289626, DCAF5, AL133445.3, LOC646548, PCNX1, AC004825.2, SIPA1L1-AS1, RBM25, RIOX1, AC005225.2, MIDEAS, ZNF410, ALDH6A1, LIN52, ABCD4, LTBP2, FLVCR2, ANGEL1, IRF2BPL,
AC007686.3, TSHR, GALC, HISLA, PTPN21, RNU4-92P, PSMC1, CALM1, ENSG00000258446, CCDC88C-DT, ATXN3, LYSET, MOAP1, ENSG00000259066, AL356017.1, RN7SL523P, WARS1, WDR25, LINC02314, MOK, ZNF839, TRAF3, TNFAIP2, ENSG00000259717, ENSG00000289917,
ENSG00000270705, AL161669.3, EIF5, ENSG00000291313, MARK3, ATP5MJ, MIR4710, INF2, ADSS1, SIVA1, AL583722.2, ZBTB42, ENSG00000279140, CLBA1, JAG2, PACS2, BRF1, CRIP1, TEDC1, IGHV4-4, IGHVIII-5-1, IGHVIII-5-2, IGHVIII-16-1, IGHV3-22, IGHVIII-26-1,
IGHV4-30-2, IGHV4-34, IGHVIII-38-1, IGHV3-49, IGHV3-52, NIPA1, NIPA2, TUBGCP5, OCA2, ARHGAP11B-DT, ARHGAP11B, MTMR10, ENSG00000259720, LINC02352, KLF13, SCG5, AC123768.5, KATNBL1, NOP10, NUTM1, LPCAT4, ENSG00000287973, AQR, MEIS2, ENSG00000288808,
BMF, ENSG00000137843, KNL1, RAD51, RAD51-AS1, SPINT1, SPINT1-AS1, RHOV, ENSG00000274798, VPS18, ENSG00000251161, DLL4, INO80, EXD1, CHP1, RPAP1, TYRO3, ENSG00000259838, MAPKBP1, TMEM87A, GANC, CDAN1, TUBGCP4, ZSCAN29, ELL3,
SERF2, GOLM2, ENSG00000289277, SPG11, B2M, PATL2, TRIM69, AC051619.6, AC051619.7, COXFA4L3, BLOC1S6, ENSG00000260170, AC090527.3, SECISBP2L, SLC27A2, AP4E1, ENSG00000273674, WDR72, RAB27A, PIGB, PIGBOS1, CCPG1, PIERCE2, ZNF280D, TCF12,
ENSG00000285253, TCF12-DT, POLR2M, ALDH1A2, SLTM, RNF111, ANXA2, ENSG00000259564, VPS13C, ENSG00000259251, TPM1, ENSG00000259498, AC007950.2, HERC1, SNX1, CSNK1G1, AC100830.2, AC100830.3, OAZ2, CLPX, DPP8, SLC24A1, INTS14, RAB11A, MAP2K1,
SNAPC5, MIR4512, SMAD3, ENSG00000259347, AAGAB, IQCH, CLN6, ENSG00000260007, FEM1B, ENSG00000260657, ENSG00000245750, TLE3, ENSG00000260173, PKM, PARP6, HEXA, HEXA-AS1, ENSG00000260729, CD276, TBC1D21, ENSG00000260624, AC090826.2, ARID3B, ULK3, COX5A,
PPCDC, COMMD4, MAN2C1, ENSG00000260274, LOC101929408, ISL2, LINGO1, CIB2, IREB2, ENSG00000259474, CHRNA5, LOC646938, ADAMTS7, MORF4L1, CTSH, MIR184, ST20-MTHFS, ENSG00000259642, AC015871.4, ENSG00000288604, MEX3B, RPS17, ENSG00000278013, ENSG00000284803, C15orf40,
ENSG00000288850, UBE2Q2P1, LINC00933, PDE8A, MRPS11, MRPL46, AEN, ABHD2, AC013565.3, FANCI, POLG, POLG-DT, LOC105371031, IDH2, ENSG00000259685, GDPGP1, CIB1, ENSG00000284626, RN7SL736P, FURIN, MAN2A2, HDDC3, UNC45A, VPS33B, VPS33B-DT,
AC068831.6, ENSG00000284946, ENSG00000258665, AC123784.1, SLCO3A1, AC106028.2, AC106028.4, RGMA, NR2F2, MIR1469, ARRDC4, MEF2A, SPATA41, CHSY1, TM2D3, ENSG00000289028, RN7SL209P, DDX11L10, MPG, LUC7L, PIGQ, NHLRC4, RAB40C, METTL26, MCRIP2,
Z97653.1, ANTKMT, CIAO3, RPUSD1, CHTF18, CACNA1H, UNKL, AL031600.2, CLCN7, CRAMP1, IFT140, MAPK8IP3, HAGH, FAHD1, RPS2, ENSG00000255198, ENSG00000255513, SNORA78, PKD1, MIR3180-5, BRICD5, ECI1, RNPS1, ENSG00000260778, ABCA3,
ABCA17P, ENSG00000215154, LOC652276, SRRM2-AS1, PRSS21, PRSS30P, LOC101929566, KREMEN2, PAQR4, ENSG00000289281, LOC124900372, AJ003147.1, LINC00921, ENSG00000290183, ZNF263, NAA60, ENSG00000263212, IFT38, DNASE1, LINC01569, TFAP4, HMOX2, NMRAL1, MGRN1, NUDT16L1,
AC005774.2, CARHSP1, CARHSP1-DT, USP7, HAPSTR1, AC131649.1, RNU6-633P, SNN, GSPT1, CPPED1, ERCC4, NTAN1, RRN3, ENSG00000260735, ARL6IP1, ENSG00000260342, TMC7, ENSG00000260430, AC099518.6, TMC5-AS1, GPRC5B, ENSG00000263237, LYRM1, DCUN1D3, ERI2,
CRYM, ABCA15P, ENSG00000283421, EEF2K, POLR3E, ENSG00000280400, SCNN1G, COG7, LOC124903667, NDUFAB1, PALB2, PLK1, PRKCB, RBBP6, XPO6, AC145285.2, SH2B1, TUFM, RABEP2, NFATC2IP, SPNS1, ENSG00000261067, ENSG00000198106, ENSG00000289029, ENSG00000290680,
QPRT, SPN, KIF22, MAZ, AC009133.4, AC009133.2, ENSG00000280607, PAGR1, ENSG00000281348, CDIPT, CDIPTOSP, AC120114.2, TAOK2, LOC112694756, TBX6, SEPTIN1, ZNF48, DCTPP1, SEPHS2, ZNF768, ENSG00000278922, ZNF747, ENSG00000261459, ENSG00000288983, PRR14,
FBRS, ENSG00000280211, BCL7C, MIR762, AC135048.2, ORAI3, HSD3B7, VKORC1, BCKDK, FUS, RUSF1, RUSF1-DT, AHSP, ENSG00000280376, ORC6, LOC105371240, ZNF423, CNEP1R1, ENSG00000260249, CYLD, CYLD-AS1, MIR3181, LINC02128, CHD9, RBL2,
CES5A, ENSG00000279764, POLR2C, LOC388282, GOT2, ENSG00000245768, AC012325.1, CMTM3, DYNC1LI2, DYNC1LI2-DT, NAE1, CES3, CBFB, TRADD, FBXL8, NOL3, EXOC3L1, ENSG00000262691, PLEKHG4, ATP6V0D1, ATP6V0D1-DT, CTCF, LOC100505942, CARMIL2, THAP11,
NUTF2, CENPT, DPEP2, DUS2, DDX28, AC020978.5, PLA2G15, SLC7A6, RNU4-30P, HAS3, UTP4, CHTF8, DERPC, SNTB2, PDF, TERF2, CYB5B, NOB1, EXOSC6, ST3GAL2, IL34, CMTR2, LOC102723786, AP1G1, IST1,
ZNRF1, AC099508.1, TMEM170A, ENSG00000261717, ENSG00000291051, TMEM231, NUDT7, DYNLRB2, ENSG00000259867, ATMIN, ENSG00000260213, PKD1L2, CMIP, AC099524.1, ENSG00000289733, NECAB2, TAF1C, MEAK7, KIAA0513, ENSG00000289551, LINC02139, GSE1, RN7SL381P, C16orf95, C16orf95-DT,
FBXO31, MAP1LC3B, ENSG00000260498, ZFPM1, ZC3H18, ENSG00000289151, CYBA, ENSG00000224888, PIEZO1, APRT, CBFA2T3, CPNE7, VPS9D1-AS1, VPS9D1, TCF25, DEF8, DBNDD1, DRC4, AC133919.1, LINC02193, AC133919.2, TIMM22, MYO1C, SLC43A2, RILP,
SMG6, SRR, AC027796.1, NCBP3, P2RX1, ATP2A3, UBE2G1, ARRB2, CAMTA2, AC004771.3, ENSG00000262678, KIF1C, INCA1, ZNF594, ZNF594-DT, C1QBP, DERL2, MIS12, TXNDC17, KIAA0753, LOC122526780, ENSG00000215067, ASGR1, DVL2, PHF23,
ELP5, CTDNEP1, SLC2A4, GPS2, KCTD11, ZBTB4, ENSG00000181222, TNFSF12, TNFSF12-TNFSF13, SENP3, MPDU1, MPDU1-AS1, SHBG, SAT2, ATP1B2, WRAP53, TP53, ENSG00000288748, ENSG00000288929, ENSG00000279174, ENSG00000214999, ALOXE3, PER1, VAMP2, ENSG00000263620,
MIR4521, LINC00324, LOC124903916, RPL26, ENSG00000263809, ENSG00000288750, NDEL1, CFAP52, STX8, AC015908.2, ENSG00000289964, LINC02093, AC005304.1, COX10, COX10-DT, ENSG00000251537, AC005324.5, TRPV2, CCDC144A, ENSG00000266302, RASD1, GID4, ATPAF2, ENSG00000154874, ENSG00000291090,
AC007952.4, SNORD3D, RPS2P46, SPECC1, SPECC1-DT, CCDC144CP, USP22, ENSG00000289453, WSB1, MIR4522, LINC03146, KSR1, RSKR, AC005726.1, TLCD1, AC010761.6, TRAF4, AC010761.2, AC010761.5, DHRS13, MYO18A, ENSG00000178082, AC104564.4, ENSG00000263370, BLMH,
AC127024.2, CRLF3, ATAD5, RPS17P3, LRRC37B, ENSG00000264300, RHOT1, LNCMB1, ENSG00000265293, PSMD11, MYO1D, MYO1D-DT, SPACA3, AC004147.1, RFFL, NLE1, SLFN13, TAF15, AC015849.2, ENSG00000275944, CCL3-AS1, LOC101927369, LOC105371749, PIGW, MYO19,
TADA2A, ACACA, SYNRG, AC243585.2, SRCIN1, CISD3, LOC100287808, PCGF2, RPL23, SNORA21, PLXDC1, PNMT, MIEN1, GRB7, PSMD3, ENSG00000265799, SNORD124, MIR6884, RARA, CCR7, ENSG00000278954, NT5C3B, NKIRAS2, KAT2A, KCNH4,
STAT5B, AC099811.5, STAT3, ATP6V0A1, NAGLU, HSD17B1, COASY, PSMC3IP, AC067852.5, TUBG1, RETREG3, CCR10, WNK4, BECN1, PSME3, MIR6781, RPL27, RND2, NBR1, ENSG00000267002, LINC00910, ENSG00000288909, DHX8, ETV4, SOST,
CD300LG, G6PC3, LOC105371789, HROB, ATXN7L3, ATXN7L3-AS1, UBTF, AC003043.2, GRN, ITGA2B, PLCD3, ACBD4, HEXIM1, AC142472.1, ENSG00000233483, ENSG00000267278, MAP3K14, ENSG00000291175, ENSG00000280022, CRHR1, MAPT, KANSL1, KANSL1-AS1, WNT3, ENSG00000262879,
OSBPL7, SCRN2, SKAP1-AS2, HOXB9, MIR3185, SNF8, ENSG00000289021, IGF2BP1, AC091133.3, ZNF652, ZNF652-AS1, ENSG00000229944, NGFR, AC006487.2, SLC35B1, AC015795.1, FAM117A, KAT7, DLX4, ENSG00000250282, H1-9P, COL1A1, ENSG00000249406, RSAD1, SPATA20,
AC005920.1, AC005920.3, NME1-NME2, NME1, MBTD1, UTP18, COX11, STXBP4, AC004584.1, COIL, AKAP1, AKAP1-DT, CUEDC1, TSPOAP1, TSPOAP1-AS1, LOC124904154, ENSG00000290039, RNVU1-34, PRR11, SKA2, CLTC, AC091271.1, USP32, ENSG00000213228, LINC02875,
INTS2, MED13, ENSG00000289293, METTL2A, MRC2, LOC107985020, ENSG00000279713, AC005972.3, AC005828.3, AC005828.4, CYB561, PSMC5, FTSJ3, TCAM1P, GH1, POLG2, ENSG00000272400, LRRC37A3, ENSG00000264057, AXIN2, RPL17P41, BPTF, SLC16A6, ARSG, WIPI1,
PRO1804, SOX9-AS1, RPL38, GPR142, GPRC5C, NAT9, SLC38A12, USH1G, OTOP2, ATP5PD, KCTD2, TRIM80P, NT5C, ENSG00000279035, MIF4GD, MIF4GD-DT, TMEM94, CASKIN2, TSEN54, SMIM5, H3-3B, UNK, MIR4738, WBP2, TRIM65,
AC087289.2, MRPL38, ACOX1, TEN1, TEN1-CDK3, CDK3, PRPSAP1, SPHK1, AANAT, UBE2O, LINC00868, SEC14L1, SNHG20, SCARNA16, MIR6516, SEPTIN9, ENSG00000279572, TNRC6C, TMC6, IL40, TK1, AFMID, ENSG00000279886, ENSG00000267737, SOCS3,
SOCS3-DT, PGS1, TIMP2, CBX2, CBX8, CBX4, RPTOR, ENSG00000289764, CHMP6, BAIAP2, BAIAP2-DT, AC110285.5, ACTG1, HGS, ARL16, MCRIP1, ENSG00000263585, ASPSCR1, RAC3, DCXR, DCXR-DT, FASN, AC129510.1, CCDC57, SLC16A3,
MIR6787, AC132872.1, LINC01970, ENSG00000279066, ENSG00000279744, WDR45B, QTGAL, CLUL1, TGIF1, ENSG00000177337, ENSG00000262001, ENSG00000266149, AP001033.2, TWSG1, TWSG1-DT, AP001033.3, RALBP1, NAPG, CHMP1B, PRELID3A, SEH1L, MC5R, ROCK1, ESCO1, RMC1,
ENSG00000263829, TRAPPC8, AC009831.1, RNF125, ENSG00000263917, ZNF397, ELP2, SLC39A6, ENSG00000288917, FHOD3, AC091151.5, SIGLEC15, EPG5, ARK2N, LOXHD1, IER3IP1, ENSG00000267228, SMAD7, MEX3C, TCF4, LOC105372126, AC100847.1, ATP8B1-AS1, PHLPP1, ENSG00000288828,
PTGR3, AC123786.3, TXNL4A, AC090360.1, ENSG00000282508, MADCAM1, TPGS1, BSG, RNF126, AC004156.1, PTBP1, CFD, KISS1R, AC004528.1, MIDN, CIRBP, FAM174C, NDUFS7, DAZAP1, RPS15, APC2, ADAMTSL5, AC005256.1, REXO1, KLF16,
MKNK2, AP3D1, PLEKHJ1, SF3A2, MIR6789, LMNB2, GADD45B, ZNF554, TLE6, TLE2, TLE5, ENSG00000252408, HMG20B, GIPC3, ENSG00000289254, ZBTB7A, SIRT6, SH3GL1, HDGFL2, AC011498.1, PLIN5, SEMA6B, TIPE1, AC005339.1, DPP9,
FEM1A, AC005523.1, ENSG00000290068, RPL36, NRTN, MLLT1, CLPP, AC011491.3, GPR108, MIR6791, VAV1, FCER2, CLEC4GP1, MAP2K7, AC010336.1, SNAPC2, CTXN1, ENSG00000269139, ELAVL1, MARCHF2, ENSG00000267986, ZNF561-AS1, PIN1, PIN1-DT, SHFL,
EIF3G, MIR4322, S1PR2, ICAM4, ICAM5, ICAM4-AS1, PDE4A, KEAP1, ATG4D, SLC44A2, ILF3, ILF3-DT, QTRT1, DNM2, MIR638, TMED1, C19orf38, CARM1, ENSG00000267082, DOCK6, CCDC159, RAB3D, TMEM205, EPOR, ELAVL3,
MIR7974, ZNF653, ENSG00000267477, ZNF627, ENSG00000289985, ZNF441, ZNF491, AC008543.5, ZNF700, ENSG00000267179, ZNF763, ZNF433, ZNF433-AS1, ENSG00000214189, ENSG00000290812, ZNF20, ZNF44, ZNF442, ENSG00000196826, ZNF564, ENSG00000269242, DHPS, ENSG00000285589, HOOK2, AC018761.3,
AC018761.2, GCDH, DAND5, LYL1, TRMT1, NACC1, STX10, IER2, ENSG00000267598, ZSWIM4, DCAF15, RFX1, AC022098.4, RLN3, IL27RA, AC022098.2, PALM3, PRKACA, ASF1B, ADGRL1-AS1, AC011509.3, ENSG00000266913, ADGRE3, ZNF333, HACL2,
AKAP8L, CYP4F3, UCA1, CLEC4OP, TPM4, RAB8A, KLF2-DT, CHERP, AC008764.6, F2RL3, MYO9B, HAUS8, USE1, OCEL1, BABAM1, ENSG00000269307, MRPL34, ABHD8, PLVAP, BST2, BISPR, TMEM221, AC010319.5, PGLS, PGLS-DT,
FCHO1, RPL18A, ARRDC2, MAST3, PIK3R2, ENSG00000268173, PDE4C, LSM4, GDF15, MIR3189, SSBP4, ISYNA1, FKBP8, UBA52, REX1BD, CRTC1, HOMER3, ENSG00000269019, SUGP2, ARMC6, GATAD2A, GMIP, ZNF101, ZNF431, ZNF730,
ZNF726, ENSG00000269421, ZNF254, AC005381.1, ERVE-5, DPY19L3, DPY19L3-DT, GPATCH1, KCTD15, GARRE1, UBA2, LOC124904695, ZNF599, LINC02965, LOC124904701, FXYD5, LSR, USF2, KMT2B, KIRREL2, NFKBID, SDHAF1, TBCB, POLR2I, ENSG00000279504
